Disease: sclerocornea
Species: Rattus norvegicus
Database: Alliance of Genome Resources disease annotations
Description: A corneal disease in which the cornea blends with sclera, resulting in clouding of the cornea.
Identifier: DOID:0060252
Synonyms: isolated congenital sclerocornea
Parent terms: is a corneal disease
Child terms with annotated genes: anterior segment dysgenesis (12)
Evidence codes: IEA electronic annotation

Associated genes (1):
- Rad54l (RAD54 like): implicated via orthology, IEA based on Rad54l (Mmu)

Further genes annotated to more specific terms (12):
- B3glct (beta 3-glucosyltransferase)
- Caprin2 (caprin family member 2)
- Cyp1b1 (cytochrome P450, family 1, subfamily b, polypeptide 1)
- Foxc1 (forkhead box C1)
- Foxe3 (forkhead box E3)
- Mug6 (murinoglobulin 6)
- Pax6 (paired box 6)
- Pitx2 (paired-like homeodomain 2)
- Pitx3 (paired-like homeodomain 3)
- Pxdn (peroxidasin)
- Tsc1 (TSC complex subunit 1)
- Vsx1 (visual system homeobox 1)
